# ABC-type xenobiotic transporter activity

Organism: Xenopus laevis
Source: Gene Ontology annotations
Aspect: molecular function
Evidence codes: IEA electronic annotation

Catalysis of the reaction: ATP + H2O + xenobiotic(in) = ADP + phosphate + xenobiotic(out).

Genes annotated directly: enables, IEA (9):
- abcc4.L (ATP binding cassette subfamily C member 4 L homeolog)
- abcg2.S (ATP binding cassette subfamily G member 2 (Junior blood group) S homeolog)
- ralbp1.S (ralA binding protein 1 S homeolog)
- abcc3.L (ATP binding cassette subfamily C member 3 L homeolog)
- abcc5.L (ATP binding cassette subfamily C member 5 L homeolog)
- ralbp1.L (ralA binding protein 1 L homeolog)
- abcc2.L (ATP binding cassette subfamily C member 2 L homeolog)
- abcc1.L (ATP binding cassette subfamily C member 1 L homeolog)
- abcc10.L (ATP binding cassette subfamily C member 10 L homeolog)

Identifier: GO:0008559
Synonyms: ATP-dependent xenobiotic transmembrane transporter activity; xenobiotic transmembrane transporting ATPase activity
Parent terms: is a xenobiotic transmembrane transporter activity; is a ABC-type transporter activity
